Organism: Danio rerio
Source: FishEnrichr library Phenotype GeneRIF Predicted zscore
Set type: genes predicted for the term from their co-expression with genes already linked to it

Genes (101):
ackr3b, acvrl1, add3a, ahr2, angptl1a, angptl2b, apln, ar, atp1a1a.5, atp1b1a, cav1, cavin1b, cbfb, ccbe1, ccn2a, cd2ap, cnn2, col12a1b, col1a1b, creb3l2, cxcl18b, cyp1c1, cyp26b1, ddc, dhh,
dlc, dusp6, dysf, ednraa, egr1, ehd1b, erbb2, f10, fhl1b, flt4, fn1a, fn1b, gas6, gfi1b, hnf1ba, igf2b, il6st, itga6b, itgav, itgb1a, itgb3a, jupa, kdrl, klf6a, krt8,
lama5, lpp, lrp2a, ltbp3, lum, macf1a, mafba, mdka, meis1b, mmp14a, mmp14b, mmp15a, mmp2, myh11a, myh9a, myo1cb, net1, notch2, osr1, pdgfrb, piezo1, plod1a, plxnb2a.1, prkar1aa, ptges,
rab11a, rap1b, rbp4, ren, rock2a, sele, slc12a3, slc26a6l1, slc4a2a, smad1, socs3a, spns2, stab2, stc1l, tal1, tgfb1b, tgfb3, timp2a, tmem88a, tp63, tpm3, vclb, wls, wt1b, yap1,
zeb2a

Gene list: lymph vessel
